# alkaline pH resistance: decreased

Organism: Saccharomyces cerevisiae S288C
Source: Saccharomyces Genome Database phenotype annotations

The level of resistance to alkaline pH.

Genes whose perturbation gives this phenotype (163):
- ADA2: null, systematic mutation set, pH 6.8 to pH 7.5, in steps of 0.1-0.2 pH units PMID:14993228
- ADE12: null, systematic mutation set, pH 6.8 to pH 7.5, in steps of 0.1-0.2 pH units PMID:14993228
- AFT1: null, classical genetics, pH 6.8 PMID:14993228; null, systematic mutation set, pH 6.8 to pH 7.5, in steps of 0.1-0.2 pH units PMID:14993228
- AGP2: null, systematic mutation set, pH 6.8 to pH 7.5, in steps of 0.1-0.2 pH units PMID:14993228
- ARO2: null, systematic mutation set, pH 6.8 to pH 7.5, in steps of 0.1-0.2 pH units PMID:14993228
- ARP5: null, systematic mutation set, pH 6.8 to pH 7.5, in steps of 0.1-0.2 pH units PMID:14993228
- ARV1: null, systematic mutation set, pH 6.8 to pH 7.5, in steps of 0.1-0.2 pH units PMID:14993228
- ATP1: null, systematic mutation set, pH 6.8 to pH 7.5, in steps of 0.1-0.2 pH units PMID:14993228
- ATP11: null, systematic mutation set, pH 6.8 to pH 7.5, in steps of 0.1-0.2 pH units PMID:14993228
- ATX1: null, classical genetics, pH 7.5 PMID:14993228
- BCK1: null, systematic mutation set, pH 6.8 to pH 7.5, in steps of 0.1-0.2 pH units PMID:14993228
- BEM1: null, systematic mutation set, pH 6.8 to pH 7.5, in steps of 0.1-0.2 pH units PMID:14993228
- BEM4: null, systematic mutation set, pH 6.8 to pH 7.5, in steps of 0.1-0.2 pH units PMID:14993228
- BSD2: null, classical genetics, pH 7.5 PMID:14993228
- BTS1: null, systematic mutation set, pH 6.8 to pH 7.5, in steps of 0.1-0.2 pH units PMID:14993228
- BUD25: null, systematic mutation set, pH 6.8 to pH 7.5, in steps of 0.1-0.2 pH units PMID:14993228
- BUR2: null, systematic mutation set, pH 6.8 to pH 7.5, in steps of 0.1-0.2 pH units PMID:14993228
- CCC2: null, classical genetics, pH 7.5 PMID:14993228; null, systematic mutation set, pH 6.8 to pH 7.5, in steps of 0.1-0.2 pH units PMID:14993228
- CCS1: null, classical genetics, pH 7.1 PMID:14993228; null, systematic mutation set, pH 6.8 to pH 7.5, in steps of 0.1-0.2 pH units PMID:14993228
- CDH1: null, classical genetics, pH 6.8 and higher PMID:19713762
- CHC1: null, classical genetics, pH 8.0 PMID:20043226
- CNA1: null, classical genetics, pH 8.0 PMID:17386265
- CNB1 (calcineurin regulatory subunit B): null, systematic mutation set, pH 6.8 to pH 7.5, in steps of 0.1-0.2 pH units PMID:14993228
- COG5: null, classical genetics, alkaline conditions (pH8.0), decreased growth on media with alkaline pH PMID:40557545
- COG6 (Golgi transport complex subunit COG6): null, classical genetics, alkaline conditions (pH8.0), decreased growth on media with alkaline pH PMID:40557545
- COG7: null, classical genetics, alkaline conditions (pH8.0), decreased growth on media with alkaline pH PMID:40557545
- COG8: null, systematic mutation set, pH 6.8 to pH 7.5, in steps of 0.1-0.2 pH units PMID:14993228; null, classical genetics, alkaline conditions (pH8.0), decreased growth on media with alkaline pH PMID:40557545
- COX16: null, systematic mutation set, pH 6.8 to pH 7.5, in steps of 0.1-0.2 pH units PMID:14993228
- COX17: null, classical genetics, pH 7.5 PMID:14993228
- CTR1: null, classical genetics, pH 6.8 PMID:14993228; null, systematic mutation set, pH 6.8 to pH 7.5, in steps of 0.1-0.2 pH units PMID:14993228
- CYS3: null, systematic mutation set, pH 6.8 to pH 7.5, in steps of 0.1-0.2 pH units PMID:14993228
- DAL81: null, systematic mutation set, pH 6.8 to pH 7.5, in steps of 0.1-0.2 pH units PMID:14993228
- DAP1: null, systematic mutation set, pH 6.8 to pH 7.5, in steps of 0.1-0.2 pH units PMID:14993228
- DIA2: null, systematic mutation set, pH 6.8 to pH 7.5, in steps of 0.1-0.2 pH units PMID:14993228
- DRS2: null, systematic mutation set, pH 6.8 to pH 7.5, in steps of 0.1-0.2 pH units PMID:14993228
- ELM1: null, classical genetics, pH 7.8 (2% glucose) PMID:22372618
- ELO2: null, systematic mutation set, pH 6.8 to pH 7.5, in steps of 0.1-0.2 pH units PMID:14993228
- ERG2: null, systematic mutation set, pH 6.8 to pH 7.5, in steps of 0.1-0.2 pH units PMID:14993228
- ERG6: null, systematic mutation set, pH 6.8 to pH 7.5, in steps of 0.1-0.2 pH units PMID:14993228; null, classical genetics, caloric restriction, caloric restriction results in increased sensitivity to alkaline pH (pH 7.4) PMID:18690010
- ERV14 (cornichon family protein): null, classical genetics, unable to withstand alkalization of the media at pH 7.5 PMID:42026727
- FAB1: null, systematic mutation set, pH 6.8 to pH 7.5, in steps of 0.1-0.2 pH units PMID:14993228; null, classical genetics, pH 8.0 PMID:16316315
- FES1: null, systematic mutation set, pH 6.8 to pH 7.5, in steps of 0.1-0.2 pH units PMID:14993228
- FET3: null, classical genetics, pH 7.5 PMID:14993228; null, systematic mutation set, pH 6.8 to pH 7.5, in steps of 0.1-0.2 pH units PMID:14993228
- FET4 (Fet4p): null, classical genetics, pH 7.5 PMID:14993228
- FRE1 (ferric/cupric-chelate reductase): null, classical genetics, pH 7.5 PMID:14993228
- FTR1: null, classical genetics, pH 7.5 PMID:14993228
- FYV6: null, systematic mutation set, pH 6.8 to pH 7.5, in steps of 0.1-0.2 pH units PMID:14993228
- GAS1: null, systematic mutation set, pH 6.8 to pH 7.5, in steps of 0.1-0.2 pH units PMID:14993228; null, classical genetics, pH 7.15 PMID:35495664
- GCN5: null, systematic mutation set, pH 6.8 to pH 7.5, in steps of 0.1-0.2 pH units PMID:14993228
- GCS1: null, systematic mutation set, pH 6.8 to pH 7.5, in steps of 0.1-0.2 pH units PMID:14993228
- GLO3: null, systematic mutation set, pH 6.8 to pH 7.5, in steps of 0.1-0.2 pH units PMID:14993228
- GLY1: null, systematic mutation set, pH 6.8 to pH 7.5, in steps of 0.1-0.2 pH units PMID:14993228
- GRR1: null, classical genetics, pH 8.0 PMID:22372618
- HCR1: null, systematic mutation set, pH 6.8 to pH 7.5, in steps of 0.1-0.2 pH units PMID:14993228
- HHY1: null, classical genetics, pH 8.0 PMID:20043226
- HTZ1: null, systematic mutation set, pH 6.8 to pH 7.5, in steps of 0.1-0.2 pH units PMID:14993228
- HUR1 (Hur1p): null, systematic mutation set, pH 6.8 to pH 7.5, in steps of 0.1-0.2 pH units PMID:14993228
- HXK2: null, classical genetics, pH 8.0 PMID:22372618
- ILM1: null, systematic mutation set, pH 6.8 to pH 7.5, in steps of 0.1-0.2 pH units PMID:14993228
- ILV1: null, systematic mutation set, pH 6.8 to pH 7.5, in steps of 0.1-0.2 pH units PMID:14993228
- KEX2: null, systematic mutation set, pH 6.8 to pH 7.5, in steps of 0.1-0.2 pH units PMID:14993228; null, classical genetics, pH 7.15 PMID:35495664
- MAP1: null, systematic mutation set, pH 6.8 to pH 7.5, in steps of 0.1-0.2 pH units PMID:14993228
- MCM1 (transcription factor MCM1): reduction of function, classical genetics, pH 8.5 PMID:16278448
- MED2: null, systematic mutation set, pH 6.8 to pH 7.5, in steps of 0.1-0.2 pH units PMID:14993228
- MGA2: null, systematic mutation set, pH 6.8 to pH 7.5, in steps of 0.1-0.2 pH units PMID:14993228
- MIG1: null, classical genetics, pH 8.0 PMID:22372618
- MOT3 (Mot3p): null, classical genetics, pH 8 buffered medium PMID:12145211
- MRS1: null, systematic mutation set, pH 6.8 to pH 7.5, in steps of 0.1-0.2 pH units PMID:14993228
- MTH1: null, classical genetics, pH 8.0 PMID:22372618
- NEM1: null, systematic mutation set, pH 6.8 to pH 7.5, in steps of 0.1-0.2 pH units PMID:14993228
- PEP3: null, systematic mutation set, pH 6.8 to pH 7.5, in steps of 0.1-0.2 pH units PMID:14993228
- PEP5: null, systematic mutation set, pH 6.8 to pH 7.5, in steps of 0.1-0.2 pH units PMID:14993228
- PEP7: null, systematic mutation set, pH 6.8 to pH 7.5, in steps of 0.1-0.2 pH units PMID:14993228
- PET9: overexpression, classical genetics, increased sensitivity to elevated extracellular pH (pH 7.5); exacerbated by the addition of 60mM CaC PMID:42045445
- PHO2: null, systematic mutation set, pH 6.8 to pH 7.5, in steps of 0.1-0.2 pH units PMID:14993228
- PHO4: null, systematic mutation set, pH 6.8 to pH 7.5, in steps of 0.1-0.2 pH units PMID:14993228
- PHO80: null, classical genetics, pH 7.15 PMID:35495664
- PHO81: null, systematic mutation set, pH 6.8 to pH 7.5, in steps of 0.1-0.2 pH units PMID:14993228
- PHO85: null, systematic mutation set, pH 6.8 to pH 7.5, in steps of 0.1-0.2 pH units PMID:14993228
- PHO86: null, systematic mutation set, pH 6.8 to pH 7.5, in steps of 0.1-0.2 pH units PMID:14993228; null, classical genetics, pH 7.15 PMID:35495664
- PKR1: null, systematic mutation set, pH 6.8 to pH 7.5, in steps of 0.1-0.2 pH units PMID:14993228
- PMR1: null, classical genetics, pH 7.1 - pH 7.3 PMID:14993228; null, systematic mutation set, pH 6.8 to pH 7.5, in steps of 0.1-0.2 pH units PMID:14993228
- PMT1: null, classical genetics PMID:17088254
- PMT2: null, classical genetics PMID:17088254
- PRO1: null, systematic mutation set, pH 6.8 to pH 7.5, in steps of 0.1-0.2 pH units PMID:14993228
- PTC1 (type 2C protein phosphatase PTC1): null, systematic mutation set, pH 6.8 to pH 7.5, in steps of 0.1-0.2 pH units PMID:14993228
- RCY1: null, large-scale survey, high pH (pH 7.8) | high pH (pH 8) PMID:10407277
- REF2 (RNA-processing protein REF2): null, systematic mutation set, pH 6.8 to pH 7.5, in steps of 0.1-0.2 pH units PMID:14993228
- REG1: null, systematic mutation set, pH 6.8 to pH 7.5, in steps of 0.1-0.2 pH units PMID:14993228
- RGT1: null, classical genetics, pH 8.0 PMID:22372618
- RGT2: null, classical genetics, pH 8.0 PMID:22372618
- RHO4: null, systematic mutation set, pH 6.8 to pH 7.5, in steps of 0.1-0.2 pH units PMID:14993228
- RIB1: null, systematic mutation set, pH 6.8 to pH 7.5, in steps of 0.1-0.2 pH units PMID:14993228
- RIB4: null, systematic mutation set, pH 6.8 to pH 7.5, in steps of 0.1-0.2 pH units PMID:14993228
- RIM21: null, classical genetics, pH above 7.6 PMID:16524906
- RPB9: null, systematic mutation set, pH 6.8 to pH 7.5, in steps of 0.1-0.2 pH units PMID:14993228
- RPL13B: null, systematic mutation set, pH 6.8 to pH 7.5, in steps of 0.1-0.2 pH units PMID:14993228
- RPL27A (60S ribosomal protein eL27 RPL27A): null, systematic mutation set, pH 6.8 to pH 7.5, in steps of 0.1-0.2 pH units PMID:14993228
- RRG7: null, systematic mutation set, pH 6.8 to pH 7.5, in steps of 0.1-0.2 pH units PMID:14993228
- SAC1 (phosphatidylinositol-3-phosphatase SAC1): null, classical genetics, pH 8.0 PMID:20043226
- SBH2: null, classical genetics, pH 8.0 PMID:20043226
- SCP160: null, systematic mutation set, pH 6.8 to pH 7.5, in steps of 0.1-0.2 pH units PMID:14993228
- SEC22: null, systematic mutation set, pH 6.8 to pH 7.5, in steps of 0.1-0.2 pH units PMID:14993228
- SLT2: null, systematic mutation set, pH 6.8 to pH 7.5, in steps of 0.1-0.2 pH units PMID:14993228
- SNF1: null, classical genetics, pH 8.0 PMID:22372618; null, classical genetics, pH 7.5 (2% glucose) PMID:22372618; null, classical genetics, pH 7.8 (6% glucose) PMID:22372618
- SNF3: null, classical genetics, pH 8.0 PMID:22372618
- SNF7 (ESCRT-III subunit protein SNF7): unspecified, classical genetics, pH 8.0 PMID:15925308
- SOD1: null, classical genetics, pH 6.8 PMID:14993228; null, systematic mutation set, pH 6.8 to pH 7.5, in steps of 0.1-0.2 pH units PMID:14993228
- SOD2: null, systematic mutation set, pH 6.8 to pH 7.5, in steps of 0.1-0.2 pH units PMID:14993228
- SPC72: null, systematic mutation set, pH 6.8 to pH 7.5, in steps of 0.1-0.2 pH units PMID:14993228
- SPS1: null, systematic mutation set, pH 6.8 to pH 7.5, in steps of 0.1-0.2 pH units PMID:14993228
- SPT20: null, systematic mutation set, pH 6.8 to pH 7.5, in steps of 0.1-0.2 pH units PMID:14993228
- SRB5: null, systematic mutation set, pH 6.8 to pH 7.5, in steps of 0.1-0.2 pH units PMID:14993228
- SSN8: null, systematic mutation set, pH 6.8 to pH 7.5, in steps of 0.1-0.2 pH units PMID:14993228
- STD1: null, classical genetics, pH 8.0 PMID:22372618
- SWI3: null, systematic mutation set, pH 6.8 to pH 7.5, in steps of 0.1-0.2 pH units PMID:14993228; reduction of function, systematic mutation set, pH 8.5 PMID:34663920
- SWI4: null, systematic mutation set, pH 6.8 to pH 7.5, in steps of 0.1-0.2 pH units PMID:14993228
- SYS1: null, systematic mutation set, pH 6.8 to pH 7.5, in steps of 0.1-0.2 pH units PMID:14993228
- TEF4: null, systematic mutation set, pH 6.8 to pH 7.5, in steps of 0.1-0.2 pH units PMID:14993228
- THR1: null, classical genetics, pH 8.0 PMID:20305002
- THR4: null, classical genetics, pH 8.0 PMID:20305002
- TOP1: null, systematic mutation set, pH 6.8 to pH 7.5, in steps of 0.1-0.2 pH units PMID:14993228
- TOR2: reduction of function, classical genetics, poor growth relative to wt at pH 8.0, as opposed to tor1-Δ where growth is increased PMID:38415789
- TPD3: null, systematic mutation set, pH 6.8 to pH 7.5, in steps of 0.1-0.2 pH units PMID:14993228; null, classical genetics, pH 8.0 PMID:20043226
- TUM1: null, systematic mutation set, pH 6.8 to pH 7.5, in steps of 0.1-0.2 pH units PMID:14993228
- TYR1: null, systematic mutation set, pH 6.8 to pH 7.5, in steps of 0.1-0.2 pH units PMID:14993228
- UME6: null, systematic mutation set, pH 6.8 to pH 7.5, in steps of 0.1-0.2 pH units PMID:14993228
- URE2 (glutathione peroxidase): null, systematic mutation set, pH 6.8 to pH 7.5, in steps of 0.1-0.2 pH units PMID:14993228
- VMA1: null, systematic mutation set, pH 6.8 to pH 7.5, in steps of 0.1-0.2 pH units PMID:14993228
- VMA10: null, classical genetics, unable to grow at pH 7.5 PMID:7775427
- VMA11 (H(+)-transporting V0 sector ATPase subunit c'): null, systematic mutation set, pH 6.8 to pH 7.5, in steps of 0.1-0.2 pH units PMID:14993228
- VMA13: null, systematic mutation set, pH 6.8 to pH 7.5, in steps of 0.1-0.2 pH units PMID:14993228
- VMA16: null, systematic mutation set, pH 6.8 to pH 7.5, in steps of 0.1-0.2 pH units PMID:14993228
- VMA2: null, systematic mutation set, pH 6.8 to pH 7.5, in steps of 0.1-0.2 pH units PMID:14993228
- VMA21: null, systematic mutation set, pH 6.8 to pH 7.5, in steps of 0.1-0.2 pH units PMID:14993228; reduction of function, classical genetics, pH 7.5 PMID:35287545
- VMA22: null, systematic mutation set, pH 6.8 to pH 7.5, in steps of 0.1-0.2 pH units PMID:14993228
- VMA3: null, systematic mutation set, pH 6.8 to pH 7.5, in steps of 0.1-0.2 pH units PMID:14993228
- VMA4: null, systematic mutation set, pH 6.8 to pH 7.5, in steps of 0.1-0.2 pH units PMID:14993228
- VMA5: null, systematic mutation set, pH 6.8 to pH 7.5, in steps of 0.1-0.2 pH units PMID:14993228
- VMA6: null, systematic mutation set, pH 6.8 to pH 7.5, in steps of 0.1-0.2 pH units PMID:14993228
- VMA7: null, systematic mutation set, pH 6.8 to pH 7.5, in steps of 0.1-0.2 pH units PMID:14993228
- VMA8: null, systematic mutation set, pH 6.8 to pH 7.5, in steps of 0.1-0.2 pH units PMID:14993228
- VMA9: null, classical genetics, pH 7.5 PMID:14970230; null, systematic mutation set, pH 6.8 to pH 7.5, in steps of 0.1-0.2 pH units PMID:14993228
- VPS15: null, systematic mutation set, pH 6.8 to pH 7.5, in steps of 0.1-0.2 pH units PMID:14993228
- VPS16: null, systematic mutation set, pH 6.8 to pH 7.5, in steps of 0.1-0.2 pH units PMID:14993228
- VPS20: null, systematic mutation set, pH 6.8 to pH 7.5, in steps of 0.1-0.2 pH units PMID:14993228
- VPS33: null, systematic mutation set, pH 6.8 to pH 7.5, in steps of 0.1-0.2 pH units PMID:14993228
- VPS34: null, systematic mutation set, pH 6.8 to pH 7.5, in steps of 0.1-0.2 pH units PMID:14993228; null, classical genetics, pH 8.0 PMID:20043226
- VPS45: null, classical genetics, pH 8.0 PMID:20043226
- VPS52: null, classical genetics, pH 8.0 PMID:20043226
- VPS54: null, classical genetics, pH 8.0 PMID:20043226
- VPS65: null, systematic mutation set, pH 6.8 to pH 7.5, in steps of 0.1-0.2 pH units PMID:14993228
- VTC4: null, classical genetics, growth cessation in the presence of 60 mM KOH, while wt cells are only 50% inhibited PMID:34070801
- XRN1: null, systematic mutation set, pH 6.8 to pH 7.5, in steps of 0.1-0.2 pH units PMID:14993228
- YAP1: null, classical genetics, YEPD pH 8.4 PMID:1525853
- YEL045C: null, systematic mutation set, pH 6.8 to pH 7.5, in steps of 0.1-0.2 pH units PMID:14993228
- YJL175W: null, systematic mutation set, pH 6.8 to pH 7.5, in steps of 0.1-0.2 pH units PMID:14993228
- YJR018W: null, systematic mutation set, pH 6.8 to pH 7.5, in steps of 0.1-0.2 pH units PMID:14993228
- YKL118W: null, systematic mutation set, pH 6.8 to pH 7.5, in steps of 0.1-0.2 pH units PMID:14993228
- YLR358C (uncharacterized protein): null, systematic mutation set, pH 6.8 to pH 7.5, in steps of 0.1-0.2 pH units PMID:14993228
- YOR331C: null, systematic mutation set, pH 6.8 to pH 7.5, in steps of 0.1-0.2 pH units PMID:14993228
- ZNF1 (DNA-binding domain containing protein): null, classical genetics, pH 8.0 growth medium, defect is exacerbated during growth on nonfermentable carbon source PMID:25673751
- ZWF1: null, systematic mutation set, pH 6.8 to pH 7.5, in steps of 0.1-0.2 pH units PMID:14993228

Further genes annotated to more specific terms (30):
- ANP1 (Anp1p)
- ARO1 (pentafunctional protein ARO1p)
- CAK1 (cyclin-dependent protein kinase-activating kinase CAK1)
- CKB2 (casein kinase 2 regulatory subunit CKB2)
- CLC1 (clathrin light chain CLC1)
- CPP3 (cysteine-rich palmitoylated domain-containing protein CPP3)
- CRZ1 (DNA-binding transcription factor CRZ1)
- CYS4 (cystathionine beta-synthase CYS4)
- ECM8 (Ecm8p)
- GET2 (GET complex subunit GET2)
- KRE1 (Kre1p)
- LDB7 (Ldb7p)
- NGG1 (histone acetyltransferase NGG1)
- PET20 (Pet20p)
- PPN2 (putative serine/threonine-protein phosphatase)
- RNR1 (ribonucleotide-diphosphate reductase subunit RNR1)
- RPB4 (DNA-directed RNA polymerase II subunit RPB4)
- SHP1 (protein phosphatase regulator SHP1)
- SNF5 (Snf5p)
- SNF6 (Snf6p)
- TAT1 (amino acid transporter TAT1)
- TRP1 (phosphoribosylanthranilate isomerase TRP1)
- TRP2 (anthranilate synthase TRP2)
- TRP3 (bifunctional anthranilate synthase/indole-3-glycerol-phosphate synthase)
- TRP4 (anthranilate phosphoribosyltransferase)
- TRP5 (tryptophan synthase TRP5)
- YDC1 (alkaline dihydroceramidase)
- YDR114C (uncharacterized protein)
- YMR031W-A
- ZAP1 (Zap1p)

Child terms with annotated genes: alkaline pH resistance: decreased (calcium dichloride) (49); alkaline pH resistance: decreased (potassium hydroxide) (3); alkaline pH resistance: decreased (sodium hydroxide) (1)
